Phenotype: alcohol aversion
Species: Mus musculus
Database: Mouse Genome Informatics, Mammalian Phenotype annotations of single-gene genotypes
Description: purposeful avoidance of alcohol due to dislike
Identifier: MP:0002570
Synonyms: ethanol aversion
Parent terms: is a abnormal liquid preference; is a abnormal alcohol consumption; is a aversion to addictive substance

Genes whose perturbation gives this phenotype (7):
- Cacna1b (calcium channel, voltage-dependent, N type, alpha 1B subunit): Cacna1b<tm1Hssh>/Cacna1b<tm1Hssh> PMID:15525770
- Ccl2 (C-C motif chemokine ligand 2): Ccl2<tm1Rol>/Ccl2<tm1Rol> PMID:16105698
- Ccl3 (C-C motif chemokine ligand 3): Ccl3<tm1Unc>/Ccl3<tm1Unc> PMID:16105698
- Ccr2 (C-C motif chemokine receptor 2): Ccr2<tm1Mae>/Ccr2<tm1Mae> PMID:16105698
- Drd2 (dopamine receptor D2): Drd2<tm1Low>/Drd2<tm1Low> PMID:10196569
- Mpdz (multiple PDZ domain crumbs cell polarity complex component): Mpdz<Gt(XG734)Byg>/Mpdz<+> PMID:24118405
- Npy2r (neuropeptide Y receptor Y2): Npy2r<tm1Pern>/Npy2r<tm1Pern> PMID:15203244
